Organism: Homo sapiens
Source: ChEA3 tissue library, upper GI
Content: genes co-expressed with the factor in samples of this tissue

Co-expressed genes (300):
NPHP3-ACAD11 HMGB1P41 RP11-129B9.1 VCPKMT RP11-504P24.5 MTND2P11 RP11-395M19.1 LLPAC-136A2.1 SERPINA12 DNAJC5G RP11-261B23.2 NDUFB1P2 RP11-290L1.4 AC073465.3 METTL4 DNM3 TMC3 RP4-682C21.2 MTCYBP14 NDUFV1 RHBDL3 FPGT-TNNI3K PRORSD1P BMP4 RP11-727F15.14
DOCK10 RP11-977G19.10 RP11-9J18.1 RP11-108M9.5 KCNB2 RP11-74E24.2 IGF2BP1 NEIL3 PABPC1P3 SAXO5 CRLF2 PHOX2A CDC40 RP11-235D19.2 TIMM8BP2 UBE2D3P1 RP11-458F8.3 APBB3 GPR162 LAMTOR3 BUB3 ZNF239 HMGB1P21 RP11-436J20.1 RP11-204K16.1
HNRNPCP2 ARHGEF33 BLVRA EPS8 SLC6A5 TCF4 KNOP1P4 RP11-567O18.1 P2RX3 DEPDC7 ZPR1P1 RP11-241F15.7 MRPL2 RP11-1281K21.1 RPSAP29 ZNF260 RP11-820I16.2 HNRNPA1P72 DNAJC19P1 SUMO2P16 AC073069.2 RP11-561N12.6 RP1-13D10.3 CHORDC2P PABPC1P7
CXorf65 PIP5K1P1 TMEM18 PABPC1P8 RP1-206D15.5 RP11-124L9.6 AC241377.1 RP11-509M23.1 RP13-15M17.1 OR5BE1P RPS7P13 RAB28P2 PAPOLB RNF112 UBE2NL SYT2 IPO8P1 RAB28P3 ENSAP2 RPL9P18 PCBP4 CCDC188 ADAT2 RP11-477G18.2 OLFM1
TIGD4 RPL5P28 HNRNPA3P3 LPCAT4 RMND5A NDUFB11 TMEM70 CTD-2161E19.1 PTMA HOXD8 RPL37P15 ALDOAP1 RP11-203F10.6 RP11-1094M14.1 BRD8 SLC36A4 SH3GL1P3 FOXI3 RP11-1074O12.1 ALKAL2 RPL23AP73 TBX21 RPL34P23 CNPY3 APPBP2
HNRNPA1P5 SCG3 RFX3 TMEM185A ATE1OSP RP11-329N22.2 NCAPGP1 PDPN RP11-745A24.1 PKP2 GRIA2 RP4-657E11.10 RP4-566D2.1 FMO6P RP11-864N7.2 NADK2 AC156455.2 SEC14L1P1 MYOM2 DLX1 C18ORF21 LACTB RP13-650G11.1 SON RMP64
MAP2 RPLP1P11 NFKBIL1 AC016727.3 RP11-10G12.1 PDE4B CCDC14 TAS2R12P KLHL13 TMEM35A ZNF844 RP11-406H23.5 BICD1 AC091633.2 GPHRA AGGF1 MED27 CMTM2 SIKE1 ZNF833P KCNN2 AURKB NSUN4 GUSBP9 WBP2NL
MIOX LBR NOL4 MRPS6 NCBP2AS2 NSD3 FOXS1 LMBR1L RPS11P7 FBLL1 AC008753.3 CALM2 FZD8 MFSD1P1 CHRNA1 PALD1 SCGB3A2 SLC16A9 RPL13AP17 COMMD7 ZNF605 TVP23CP1 FRG2C RP11-307E17.11 SETP21
SGO1 CNBD1 PTPRZ1 RPL21P132 CKLF-CMTM1 LYSMD2 TAGLN3 RP11-586D19.1 AC243687.1 AP003068.18 CAMK2N1 PTMAP1 ZNF887P SCML4 HS6ST3 CYP27A1 RPL37P3 RP11-373E16.1 MCHR2 AC007040.11 QTRT2 FLOT1 TRAPPC9 CAMK2A HDAC4
ADAM5 PHOX2B SDS TRNT1 RP11-44N17.2 RP11-75L1.2 RHEB RPL21P43 SRI TUBA1A LSM7 ZNF576 FAM76B NRBF2 MSANTD3-TMEFF1 TMEM59L MRPS9 SKAP2 ASCL1 GPR34 DUSP8 AP000936.1 ARIH2OS CGAS ZNF157
COX5A RP11-40C6.2 RP11-346I3.2 SEPTIN6 PAFAH1B1 NME1 HNRNPA3P6 GPR17 RPLP1P6 TSPAN7 TMEM33 PCDHGB6 FKRP ERI2 TMEM178A TNFSF9 ZGLP1 TRDMT1 ATCAY HYLS1 SUCLA2 MOK PAEP TRAPPC5 CLASP2
RP11-106E7.1 PRPH RPS4XP20 RBMX2P1 SULT4A1 MIX23P3 ORC3 CHRNA7 RP11-475E11.9 HDAC1P1 DCST2 SRARP EFCAB7 RP11-382A20.3 NUF2 AC067945.3 HEATR5A GABBR1 CLEC4C ADAM20 SDHAP3 DCDC2C RP11-156G14.6 ZNF442 MRPL38

Transcription factor: ZNF836 (zinc finger protein 836)
